ZC3H11B (Homo sapiens): relations recorded in curated interaction databases

ZC3H11B interacts with STAT1 (BioGRID) [PMID 32123171].